Organism: Homo sapiens
Source: ChEA3 tissue library, muscle
Content: genes co-expressed with the factor in samples of this tissue

Co-expressed genes (300):
NUCLEOLIN, CEACAM21, YBX1P6, PRAME, CYRIB, YBX1P2, CTAG1B, GAGE1, GAGE2A, CTAG1A, XAGE1A, SNX18P14, CTAG2, RP11-402P6.12, UBE2MP1, MED15P1, XAGE1B, AC103563.3, DSCR4, DSCR8, HNRNPKP4, MAGEA6, VAX1, TUFMP1, NKX6-3,
PTMAP3, CXorf49, CXorf49B, RP11-494M8.1, RP11-124D9.1, RPL7AP58, LHFPL3, ACTG1P15, RP11-386G11.11, CT45A2, RP11-669B18.1, TLL2, RPL13P, MSTN, RP11-312J18.5, HNRNPA1P2, EIF4A2P4, RP11-760D2.10, CIMIP2A, HNRNPA1P39, NPM1P31, EDN3, MAGEA11, HNRNPA1P65, HNRNPA3P5,
NF1P4, HNRNPA3P14, NXF2, RP11-433A19.2, SLC25A5P3, OLA1, CTD-2033A16.2, XRCC6P4, RPL36A-HNRNPH2, RP11-134K13.2, RP11-956J14.2, GAGE12J, RP11-156F23.2, HNRNPA1P30, CT45A8, RP11-537H15.4, MED15P6, HNRNPA1P51, CT45A6, RP11-561N12.2, HNRNPA3P3, HNRNPA1P64, RBBP4P5, RPL37A, HMGB1P13,
HNRNPA1P55, ACTBP9, EEF1A1P33, SETSIP, RPS2P55, DSCC1, CFL1P2, KMT5AP1, AC004129.9, PHB1P18, HORMAD1, RPS3AP9, FARSB, PABPC1P10, RPS11P7, UBE2SP1, MAP2K1, TUBA3E, RPSAP61, CT45A1, RP11-533F5.2, HNRNPA3P4, RP5-1100H13.3, HNRNPA1P22, NGFR,
HNRNPA1P56, HNRNPA1P52, HNRNPA1P28, MCIDAS, CT45A5, HNRNPA3P6, HNRNPA1P18, HSPD1P7, YWHAZP2, RPS3AP52, ST13P4, SAPCD2, HNRNPA1P38, PPP1R11P1, EIF2S2P2, XRCC6P3, AC109815.2, MAP2K1P1, NF1P8, MAGEA2B, RP11-745A24.2, GS1-257G1.1, RP11-159H22.1, CLEC2L, RP3-347M6.2,
AC074121.4, LSM4, EIF4A1P5, AC073310.4, NOLC1, RP11-193H5.2, RP11-141P6.1, AC073610.5, PBX2P1, RP11-402J6.3, RPS2P35, GTF2IP6, MAGEA5P, ORC1, KLRC3, AC007325.3, AC023491.1, RPS2P48, RBBP4P4, CT45A9, RP4-595K12.1, RP11-325P15.2, RP11-9L18.2, CCT5P2, ANP32BP1,
AL022344.2, RP11-589F5.4, AC103563.2, KLRC2, RPL23AP63, GINS2, NXPH1, HNRNPA1P9, AC073900.4, PSMD7P1, ILF3, RP11-424C20.2, HSPA8P11, AC073464.11, DUS3L, PSMB7P1, MESTP4, H2AC1, NOP56P3, RP11-267D19.2, RP11-444J21.2, MCM7, RP11-405A12.1, TSEN15P1, PSMC1P10,
RP11-140L24.4, OR8G3, RPL29P7, PHF19, MAGEA2, TWNK, ATAD2, GS1-21A4.2, HNRNPA1P23, NELFCD, TRIL, CCT6A, MAGEA12, HNRNPA1P27, RP3-486D24.1, CBX3P1, HSPD1, KCNG3, ASS1P9, ARMC6, RP11-752G15.4, CCND3, CYP4F32P, SLC5A6, ANKRD26P1,
SEPHS1, EIF2S3B, MESTP3, RP11-941H19.2, SKA2P1, RAC1P4, HNRNPA1P4, CENPV, XPO7, ATIC, NCAPD2P1, TTLL4, P2RY11, RAD21, RP11-419M24.5, HDGF, NAP1L4P3, RPEL1, CYP51A1P1, POLE3, AK6P2, SETP16, CDCA8, PTMAP2, EIF5AP2,
HS6ST2, MTND5P30, SLC25A5P2, NUP188, RPL5P3, CTD-2013N17.1, HNRNPA1P13, WBP11, NUS1P3, RBMXP1, GLRXP1, CSAG4, NDUFB9P2, CDCA7, NBPF4, PAICSP3, RP11-452G18.2, PKN3, RP11-655B23.1, MTHFD2P7, RASGEF1C, AURKA, AC078899.1, PHB1P8, KRTAP3-2,
RP11-312J18.3, ABHD17AP6, CTD-2192J16.24, RPL10P5, SEPHS1P4, BCCIP, MAGEA3, HJURP, EIF4A1P4, CKS1BP6, RBBP4P3, AC009961.2, EIF4A1P7, MAGEA10, RPL14P3, RP11-79L9.2, CT45A3, EEF1A1P13, SERBP1, MCM6, RPS3AP26, DNAJA1P2, RP11-81H14.3, SETP4, DCAF15,
TUBBP6, STIP1P3, EZH2, RP11-320A16.1, LHX2, RPS2P2, RP11-81A1.3, SLC25A5P6, EI24P2, TCP1, FAM217B, PDCD2, TUBA4B, PRR22, HNRNPA1P71, RPL12P38, RPL5P27, NPM1P35, ETV4, IGHVIII-38-1, HNRNPD, EIF4A1P3, HMGN2P17, PDSS1, DBF4

Transcription factor: YBX1 (Y-box binding protein 1)
